Organism: Rattus norvegicus
Source: Rat Genome Database disease ontology annotations
Evidence codes: ISO sequence orthology

Genes annotated directly (1):
- Utp4 (UTP4 small subunit processome component): ISO from ClinVar PMID:12417987

Disease: North American Indian Childhood Cirrhosis
Identifier: DOID:9006899
Synonyms: HEREDITARY NORTH AMERICAN INDIAN CHILDHOOD CIRRHOSIS; NAIC
Parent terms: is a primary biliary cholangitis
